Organism: Homo sapiens
Source: Enrichr library PhenGenI Association 2021
Set type: genes mapped to variants associated with a trait
Resource: https://www.ncbi.nlm.nih.gov/gap/phegeni

Genes (11):
- ATP6V1G3 (ATPase H+ transporting V1 subunit G3)
- GPR37 (G protein-coupled receptor 37)
- IRX1 (iroquois homeobox 1)
- ITPR2 (inositol 1,4,5-trisphosphate receptor type 2)
- KCNK1 (potassium two pore domain channel subfamily K member 1)
- LINC01020 (long independently transcribed non-coding RNA 1020)
- LUZP2 (leucine zipper protein 2)
- PTPRC (protein tyrosine phosphatase receptor type C)
- RPS2P31 (ribosomal protein S2 pseudogene 31)
- RPS2P38 (ribosomal protein S2 pseudogene 38)
- SSPN (sarcospan)

Set: Antithrombin III-protease Complex
